Seckel syndrome 10
Danio rerio, Alliance of Genome Resources disease annotations

A Seckel syndrome that has material basis in compound heterozygous mutation in the NSMCE2 gene on chromosome 8q24.

Identifier: DOID:0070008
Synonyms: NSMCE2-RELATED CONDITION; SCKL10
Parent terms: is a Seckel syndrome
Evidence codes: IEA electronic annotation

Associated genes (1):
- nsmce2 (NSE2 SUMO ligase component of SMC5/6 complex): implicated via orthology, IEA based on NSMCE2 (Hsa)
